Phenotype: spermatheca morphology variant
Species: Caenorhabditis elegans
Database: WormBase phenotype annotations
Description: Any variation in the form, structure or composition of the somatic gonad structure that connects the distal gonad arm to the uterus compared to control (Wormatlas).
Identifier: WBPhenotype:0001659
Parent terms: is a somatic gonad morphology variant

Genes whose perturbation gives this phenotype (3):
- ten-1 (EGF-like domain-containing protein;Teneurin-1;Tox-GHH domain-containing protein): (RNAi) WBPaper00025239
- nhr-6 (Nuclear hormone receptor family member nhr-6): (RNAi) WBPaper00031349
- par-3 (PDZ domain-containing protein;Partitioning defective protein 3): (RNAi) WBPaper00024262
